Organism: Sus scrofa
Source: Gene Ontology annotations
Aspect: biological process
Evidence codes: IBA biological aspect of ancestor; IEA electronic annotation

Genes annotated directly (1):
- TCIM (transcriptional and immune response regulator): involved in, IBA; IEA

GO term: endothelial cell activation involved in immune response
A change in the morphology or behavior of an endothelial cell resulting from exposure to an activating factor such as a cellular or soluble ligand, leading to the initiation or perpetuation of an immune response.
Identifier: GO:0002264
Parent terms: is a cell activation involved in immune response; is a endothelial cell activation
